negative regulation of voltage-gated sodium channel activity (GO:1905151)
Homo sapiens, miEAA, GO Annotations mature

microRNAs (3):
hsa-miR-192-5p, hsa-miR-24-3p, hsa-miR-448
